Organism: Drosophila melanogaster
Source: Gene Ontology annotations
Aspect: biological process
Evidence codes: IBA biological aspect of ancestor; IGI genetic interaction; IMP mutant phenotype; IPI physical interaction; ISS sequence or structural similarity

Genes annotated directly (15):
- jar (jaguar): involved in, IMP PMID:12432073
- Rok (Rho kinase): involved in, IMP PMID:18207738; IBA
- Abi (Abelson interacting protein): involved in, IMP PMID:25203209
- shi (shibire): involved in, IGI with jar PMID:12432073
- Crk (Crk oncogene): involved in, ISS
- sti (sticky): involved in, IMP PMID:18207738; IBA
- Moe (Moesin): involved in, IMP PMID:18207738
- sqh (spaghetti squash): involved in, IMP PMID:18207738
- ena (enabled): involved in, IPI with Abi PMID:25203209
- Rab5 (Rab5): acts upstream of, IMP PMID:19050045
- Pka-C1 (Protein kinase, cAMP-dependent, catalytic subunit 1): involved in, IMP PMID:29444420
- step (steppke): involved in, IMP PMID:24120639
- Vav (Vav guanine nucleotide exchange factor): involved in, IMP PMID:14555990
- Akap200 (A kinase anchor protein 200): involved in, IMP PMID:12223401; IMP PMID:29444420
- ed (echinoid): involved in, IMP PMID:21263031

Genes annotated directly: involved in, IBA (14):
Naa20B, Rac2, RhoGAP15B, Exn, Rho1, CG31730, Cip4, RhoGAP92B, Naa20A, Prm, Rac1, RhoL, Lst8, RhoBTB

Further genes annotated to more specific terms (82):
- Abl (Abl tyrosine kinase)
- Abp1 (Actin binding protein 1)
- Arfip (Arfaptin)
- Arpc5 (Actin-related protein 2/3 complex, subunit 5)
- Atx2 (Ataxin-2)
- Btk (Bruton tyrosine kinase)
- CCDC53 (Coiled-coil domain containing 53)
- Cdc42 (Cell division cycle 42)
- CG10376 (uncharacterized protein)
- CG1674 (uncharacterized protein)
- CG31715 (uncharacterized protein)
- CG32066 (uncharacterized protein)
- CG4230 (uncharacterized protein)
- CG43658 (uncharacterized protein)
- CG43737 (uncharacterized protein)
- CG6891 (uncharacterized protein)
- CG7423 (uncharacterized protein)
- CG9288 (uncharacterized protein)
- conu (conundrum)
- Cortactin (cortactin)
- cpa (capping protein alpha)
- cpb (capping protein beta)
- cta (concertina)
- Cyfip (Cytoplasmic FMR1 interacting protein)
- DAAM (Dishevelled Associated Activator of Morphogenesis)
- dia (diaphanous)
- FAM21 (Family with sequence similarity 21)
- Fhos (Formin homology 2 domain containing)
- fliI (flightless I)
- flr (flare)
- fog (folded gastrulation)
- Gbeta13F (G protein beta subunit 13F)
- gek (genghis khan)
- Gel (Gelsolin)
- Ggamma1 (G protein gamma subunit 1)
- gish (gilgamesh)
- GMF (Glia maturation factor)
- Hem (HEM-protein)
- hep (hemipterous)
- HSPC300 (Haematopoietic stem/progenitor cell protein 300)
- if (inflated)
- IRSp53 (Insulin receptor substrate 53 kDa)
- Kank (kank)
- LamC (Lamin C)
- LRR (Leucine-rich repeat)
- Mhc (Myosin heavy chain)
- mir-1 (mir-1 stem loop)
- mthl1 (methuselah-like 1)
- mtm (myotubularin)
- mwh (multiple wing hairs)
- mys (myospheroid)
- Naa80 (N(alpha)-acetyltransferase 80)
- Naus (Nausicaa)
- Nedd4 (Nedd4)
- ninaC (neither inactivation nor afterpotential C)
- nwk (nervous wreck)
- p38b (p38b MAP kinase)
- pbl (pebble)
- PICK1 (Protein interacting with C kinase 1)
- PsGEF (Protostome-specific GEF)
- qua (quail)
- RhoGAP68F (Rho GTPase activating protein at 68F)
- RhoGEF2 (Rho guanine nucleotide exchange factor 2)
- RhoGEF4 (Rho guanine nucleotide exchange factor 4)
- Rhp (Rhophilin)
- sals (sarcomere length short)
- SCAR (SCAR)
- smog (smog)
- spoon (spoonbill)
- Src64B (Src oncogene at 64B)
- ssh (slingshot)
- Strump (Strumpellin)
- Svil (Supervillin)
- SWIP (Strumpellin and WASH-interacting protein)
- Tm2 (Tropomyosin 2)
- tmod (tropomodulin)
- trio (trio)
- twf (twinfilin)
- Vrp1 (Verprolin 1)
- wash (washout)
- WASp (WASp)
- Whamy (WHAMM and JMY related)

GO term: regulation of actin cytoskeleton organization
Any process that modulates the frequency, rate or extent of the formation, arrangement of constituent parts, or disassembly of cytoskeletal structures comprising actin filaments and their associated proteins.
Identifier: GO:0032956
Synonyms: regulation of actin cytoskeleton organisation
Parent terms: is a regulation of actin filament-based process; is a regulation of cytoskeleton organization
Regulates: regulates actin cytoskeleton organization
Child terms with annotated genes: regulation of actin filament length (48); regulation of myosin II filament organization (8); regulation of actin cytoskeleton organization by cell-cell adhesion (1); regulation of actomyosin structure organization (21); regulation of actin filament organization (72)
